Gene list: Acrylyl-CoA
Species: Homo sapiens
Database: Harmonizome dataset HMDB Metabolites of Enzymes
Link: http://www.hmdb.ca/metabolites/HMDB02307
Set type: metabolite
Association: protein-metabolite associations by manual literature curation
Measurement: association by literature curation

Genes (103):
- AASDH (aminoadipate-semialdehyde dehydrogenase)
- ACAA1 (acetyl-CoA acyltransferase 1)
- ACAA2 (acetyl-CoA acyltransferase 2)
- ACAD10 (acyl-CoA dehydrogenase family member 10)
- ACAD11 (acyl-CoA dehydrogenase family member 11)
- ACAD8 (acyl-CoA dehydrogenase family member 8)
- ACAD9 (acyl-CoA dehydrogenase family member 9)
- ACADL (acyl-CoA dehydrogenase long chain)
- ACADM (acyl-CoA dehydrogenase medium chain)
- ACADS (acyl-CoA dehydrogenase short chain)
- ACADSB (acyl-CoA dehydrogenase short/branched chain)
- ACADVL (acyl-CoA dehydrogenase very long chain)
- ACBD3 (acyl-CoA binding domain containing 3)
- ACBD4 (acyl-CoA binding domain containing 4)
- ACBD5 (acyl-CoA binding domain containing 5)
- ACBD6 (acyl-CoA binding domain containing 6)
- ACBD7 (acyl-CoA binding domain containing 7)
- ACOT1 (acyl-CoA thioesterase 1)
- ACOT11 (acyl-CoA thioesterase 11)
- ACOT2 (acyl-CoA thioesterase 2)
- ACOT4 (acyl-CoA thioesterase 4)
- ACOT7 (acyl-CoA thioesterase 7)
- ACOT8 (acyl-CoA thioesterase 8)
- ACOT9 (acyl-CoA thioesterase 9)
- ACOX1 (acyl-CoA oxidase 1)
- ACOX2 (acyl-CoA oxidase 2)
- ACOX3 (acyl-CoA oxidase 3, pristanoyl)
- ACOXL (acyl-CoA oxidase like)
- ACSBG1 (acyl-CoA synthetase bubblegum family member 1)
- ACSBG2 (acyl-CoA synthetase bubblegum family member 2)
- ACSF2 (acyl-CoA synthetase family member 2)
- ACSF3 (acyl-CoA synthetase family member 3)
- ACSL1 (acyl-CoA synthetase long chain family member 1)
- ACSL3 (acyl-CoA synthetase long chain family member 3)
- ACSL4 (acyl-CoA synthetase long chain family member 4)
- ACSL5 (acyl-CoA synthetase long chain family member 5)
- ACSL6 (acyl-CoA synthetase long chain family member 6)
- ACSM1 (acyl-CoA synthetase medium chain family member 1)
- ACSM2A (acyl-CoA synthetase medium chain family member 2A)
- ACSM2B (acyl-CoA synthetase medium chain family member 2B)
- ACSM3 (acyl-CoA synthetase medium chain family member 3)
- ACSM4 (acyl-CoA synthetase medium chain family member 4)
- ACSM5 (acyl-CoA synthetase medium chain family member 5)
- ACSM6 (acyl-CoA synthetase medium chain family member 6)
- AGPAT1 (1-acylglycerol-3-phosphate O-acyltransferase 1)
- AGPAT2 (1-acylglycerol-3-phosphate O-acyltransferase 2)
- AGPAT3 (1-acylglycerol-3-phosphate O-acyltransferase 3)
- AGPAT4 (1-acylglycerol-3-phosphate O-acyltransferase 4)
- AGPAT5 (1-acylglycerol-3-phosphate O-acyltransferase 5)
- ALDH6A1 (aldehyde dehydrogenase 6 family member A1)
- AWAT1 (acyl-CoA wax alcohol acyltransferase 1)
- AWAT2 (acyl-CoA wax alcohol acyltransferase 2)
- BAAT (bile acid-CoA:amino acid N-acyltransferase)
- BCKDHA (branched chain keto acid dehydrogenase E1 subunit alpha)
- BCKDHB (branched chain keto acid dehydrogenase E1 subunit beta)
- BRD1 (bromodomain containing 1)
- DBI (diazepam binding inhibitor, acyl-CoA binding protein)
- DBT (dihydrolipoamide branched chain transacylase E2)
- DGAT1 (diacylglycerol O-acyltransferase 1)
- DGAT2 (diacylglycerol O-acyltransferase 2)
- DGAT2L6 (diacylglycerol O-acyltransferase 2 like 6)
- ECHS1 (enoyl-CoA hydratase, short chain 1)
- ECI2 (enoyl-CoA delta isomerase 2)
- EHHADH (enoyl-CoA hydratase and 3-hydroxyacyl CoA dehydrogenase)
- FABP2 (fatty acid binding protein 2)
- FABP3 (fatty acid binding protein 3)
- FAR1 (fatty acyl-CoA reductase 1)
- FAR2 (fatty acyl-CoA reductase 2)
- GCDH (glutaryl-CoA dehydrogenase)
- GLYAT (glycine-N-acyltransferase)
- GLYATL1 (glycine-N-acyltransferase like 1)
- GLYATL2 (glycine-N-acyltransferase like 2)
- GNPAT (glyceronephosphate O-acyltransferase)
- GPAM (glycerol-3-phosphate acyltransferase, mitochondrial)
- GPAT2 (glycerol-3-phosphate acyltransferase 2, mitochondrial)
- GPAT3 (glycerol-3-phosphate acyltransferase 3)
- GPAT4 (glycerol-3-phosphate acyltransferase 4)
- HADHA (hydroxyacyl-CoA dehydrogenase trifunctional multienzyme complex subunit alpha)
- HADHB (hydroxyacyl-CoA dehydrogenase trifunctional multienzyme complex subunit beta)
- IVD (isovaleryl-CoA dehydrogenase)
- LCLAT1 (lysocardiolipin acyltransferase 1)
- LIPC (lipase C, hepatic type)
- LPCAT1 (lysophosphatidylcholine acyltransferase 1)
- LPCAT3 (lysophosphatidylcholine acyltransferase 3)
- LPCAT4 (lysophosphatidylcholine acyltransferase 4)
- MECR (mitochondrial trans-2-enoyl-CoA reductase)
- MOGAT1 (monoacylglycerol O-acyltransferase 1)
- MOGAT2 (monoacylglycerol O-acyltransferase 2)
- MOGAT3 (monoacylglycerol O-acyltransferase 3)
- NUDT7 (nudix hydrolase 7)
- PECR (peroxisomal trans-2-enoyl-CoA reductase)
- PPARA (peroxisome proliferator activated receptor alpha)
- PPARD (peroxisome proliferator activated receptor delta)
- PPARG (peroxisome proliferator activated receptor gamma)
- SCD (stearoyl-CoA desaturase)
- SLC27A1 (solute carrier family 27 member 1)
- SLC27A2 (solute carrier family 27 member 2)
- SLC27A3 (solute carrier family 27 member 3)
- SLC27A4 (solute carrier family 27 member 4)
- SLC27A5 (solute carrier family 27 member 5)
- SOAT1 (sterol O-acyltransferase 1)
- SOAT2 (sterol O-acyltransferase 2)
- TRMO (tRNA methyltransferase O)
